# Torsemide Action Pathway

Organism: Homo sapiens
Source: PathWhiz, Enrichment Map gene sets

Genes (31):
- ATP1A1 (ATPase Na+/K+ transporting subunit alpha 1)
- ATP1A2 (ATPase Na+/K+ transporting subunit alpha 2)
- ATP1A3 (ATPase Na+/K+ transporting subunit alpha 3)
- ATP1A4 (ATPase Na+/K+ transporting subunit alpha 4)
- ATP1B1 (ATPase Na+/K+ transporting subunit beta 1)
- ATP1B2 (ATPase Na+/K+ transporting subunit beta 2)
- ATP1B3 (ATPase Na+/K+ transporting subunit beta 3)
- ATP1B4 (ATPase Na+/K+ transporting family member beta 4)
- CLCNKA (chloride voltage-gated channel Ka)
- FXYD2 (FXYD domain containing ion transport regulator 2)
- NR3C2 (nuclear receptor subfamily 3 group C member 2)
- SCNN1A (sodium channel epithelial 1 subunit alpha)
- SCNN1B (sodium channel epithelial 1 subunit beta)
- SCNN1D (sodium channel epithelial 1 subunit delta)
- SCNN1G (sodium channel epithelial 1 subunit gamma)
- SLC12A1 (solute carrier family 12 member 1)
- SLC12A3 (solute carrier family 12 member 3)
- SLC12A6 (solute carrier family 12 member 6)
- SLC14A2 (solute carrier family 14 member 2)
- SLC1A1 (solute carrier family 1 member 1)
- SLC22A2 (solute carrier family 22 member 2)
- SLC22A6 (solute carrier family 22 member 6)
- SLC38A4 (solute carrier family 38 member 4)
- SLC3A1 (solute carrier family 3 member 1)
- SLC3A2 (solute carrier family 3 member 2)
- SLC6A20 (solute carrier family 6 member 20)
- SLC7A5 (solute carrier family 7 member 5)
- SLC7A6 (solute carrier family 7 member 6)
- SLC7A7 (solute carrier family 7 member 7)
- SLC7A8 (solute carrier family 7 member 8)
- SLC7A9 (solute carrier family 7 member 9)

Identifier: PW000338
